# MP:0002722 abnormal immune system organ morphology

Organism: Mus musculus
Source: Enrichr library MGI Mammalian Phenotype 2017
Set type: genes associated with a phenotype

Genes (59):
- Abl1 (Abl proto-oncogene 1, non-receptor tyrosine kinase)
- Aff1 (AF4/FMR2 family, member 1)
- Arid5b (AT-rich interaction domain 5B)
- Arl6ip5 (ADP-ribosylation factor-like 6 interacting protein 5)
- Asxl1 (ASXL transcriptional regulator 1)
- Atm (ataxia telangiectasia mutated)
- Bcl2 (B cell leukemia/lymphoma 2)
- Bcl6 (B cell leukemia/lymphoma 6)
- Cd200 (CD200 molecule)
- Cd4 (CD4 antigen)
- Cd40lg (CD40 ligand)
- Cxcr4 (C-X-C motif chemokine receptor 4)
- Dkc1 (dyskeratosis congenita 1, dyskerin)
- Fas (Fas cell surface death receptor)
- Flt3l (FMS-like tyrosine kinase 3 ligand)
- Foxn1 (forkhead box N1)
- Foxo3 (forkhead box O3)
- Foxp3 (forkhead box P3)
- Gata3 (GATA binding protein 3)
- Gpr132 (G protein-coupled receptor 132)
- HLA-DQB1
- Ikzf1 (IKAROS family zinc finger 1)
- Il2rb (interleukin 2 receptor, beta chain)
- Il2rg (interleukin 2 receptor, gamma chain)
- Jak3 (Janus kinase 3)
- Klf13 (Kruppel-like transcription factor 13)
- Lat (linker for activation of T cells)
- Lig4 (ligase IV, DNA, ATP-dependent)
- Lta (lymphotoxin A)
- Ltbr (lymphotoxin B receptor)
- Mecom (MDS1 and EVI1 complex locus)
- Nckap1l (NCK associated protein 1 like)
- Nfatc2 (nuclear factor of activated T cells, cytoplasmic, calcineurin dependent 2)
- Nfkbiz (nuclear factor of kappa light polypeptide gene enhancer in B cells inhibitor, zeta)
- Nlk (nemo like kinase)
- Npy1r (neuropeptide Y receptor Y1)
- Pdgfra (platelet derived growth factor receptor, alpha polypeptide)
- Ptprc (protein tyrosine phosphatase receptor type C)
- Pttg1 (pituitary tumor-transforming gene 1)
- Rad50 (RAD50 double strand break repair protein)
- Rag2 (recombination activating gene 2)
- Rasgrp1 (RAS guanyl releasing protein 1)
- Relb (Relb proto-oncogene, NFKB subunit)
- Rhoh (ras homolog family member H)
- Ripk1 (receptor (TNFRSF)-interacting serine-threonine kinase 1)
- Rora (RAR-related orphan receptor alpha)
- Sash3 (SAM and SH3 domain containing 3)
- Sgpl1 (sphingosine phosphate lyase 1)
- Sh3bp2 (SH3-domain binding protein 2)
- Sharpin (SHANK-associated RH domain interacting protein)
- Skil (SKI-like proto-oncogene)
- Slc4a1 (solute carrier family 4 (anion exchanger), member 1)
- Stk4 (serine/threonine kinase 4)
- Tbxa2r (thromboxane A2 receptor)
- Tcra (T cell receptor alpha chain)
- Tdp2 (tyrosyl-DNA phosphodiesterase 2)
- Tnfsf12 (tumor necrosis factor (ligand) superfamily, member 12)
- Trgj2 (T cell receptor gamma joining 2)
- Xrcc6 (X-ray repair cross complementing 6)
